GO term: oxidoreductase activity, acting on the aldehyde or oxo group of donors, disulfide as acceptor
Species: Nakaseomyces glabratus CBS 138
Database: Gene Ontology annotations
Description: Catalysis of an oxidation-reduction (redox) reaction in which an aldehyde or ketone (oxo) group acts as a hydrogen or electron donor and reduces a disulfide.
Identifier: GO:0016624
Synonyms: oxidoreductase activity, acting on the aldehyde or oxo group of donors, disulphide as acceptor
Parent terms: is a oxidoreductase activity, acting on the aldehyde or oxo group of donors
Child terms with annotated genes: oxoglutarate dehydrogenase (succinyl-transferring) activity (1)
Aspect: molecular function
Evidence codes: IEA electronic annotation

Genes annotated directly (2):
- KGD1 (alpha-ketoglutarate dehydrogenase KGD1): enables, IEA
- CAGL0L12078g: enables, IEA
